Anguilla japonica: curated Gene Ontology annotations
Source: UniProt-GOA
Evidence codes: EXP inferred from experiment; IC inferred by curator; IDA direct assay; IPI physical interaction; ISS sequence or structural similarity; TAS traceable author statement

G protein-coupled receptor signaling pathway (biological process, GO:0007186)
- ghrl (Ghrelin): involved in, IDA PMID:12630926

activin receptor signaling pathway (biological process, GO:0032924)
- Q9PWG6 (Inhibin beta B chain): involved in, ISS

cGMP biosynthetic process (biological process, GO:0006182)
- nppa (Natriuretic peptides A): acts upstream of, ISS
- cnp (C-type natriuretic peptide): acts upstream of, ISS

cellular response to insulin stimulus (biological process, GO:0032869)
- Q9PWG6: involved in, ISS

cellular response to starvation (biological process, GO:0009267)
- Q9PWG6: involved in, ISS

defense response to Gram-negative bacterium (biological process, GO:0050829)
- l-2 (Lactose-binding lectin l-2): involved in, IDA PMID:11959866

defense response to Gram-positive bacterium (biological process, GO:0050830)
- l-1 (Galactose-binding lectin l-1): involved in, IDA PMID:14698218

fat cell differentiation (biological process, GO:0045444)
- Q9PWG6: involved in, ISS

induction of bacterial agglutination (biological process, GO:0043152)
- l-2: involved in, IDA PMID:11959866
- l-1: involved in, IDA PMID:14698218

negative regulation of apoptotic process (biological process, GO:0043066)
- Q0PPS9 (Leptin): involved in, ISS

negative regulation of follicle-stimulating hormone secretion (biological process, GO:0046882)
- Q9PWG6: involved in, ISS

negative regulation of hepatocyte growth factor production (biological process, GO:0032686)
- Q9PWG6: involved in, ISS

negative regulation of insulin secretion (biological process, GO:0046676)
- Q9PWG6: involved in, ISS

positive regulation of appetite (biological process, GO:0032100)
- ghrl: involved in, ISS

positive regulation of estradiol secretion (biological process, GO:2000866)
- Q0PPS9: involved in, ISS

positive regulation of female gonad development (biological process, GO:2000196)
- Q0PPS9: involved in, ISS

positive regulation of follicle-stimulating hormone secretion (biological process, GO:0046881)
- Q9PWG6: involved in, ISS

positive regulation of luteinizing hormone secretion (biological process, GO:0033686)
- Q0PPS9: involved in, ISS

positive regulation of ovulation (biological process, GO:0060279)
- Q9PWG6: involved in, ISS

positive regulation of progesterone secretion (biological process, GO:2000872)
- Q0PPS9: involved in, ISS

receptor guanylyl cyclase signaling pathway (biological process, GO:0007168)
- nppa: involved in, ISS
- cnp: involved in, ISS
- npr2 (Atrial natriuretic peptide receptor 2): involved in, ISS

regulation of cellular defense response (biological process, GO:0010185)
- Q9I929 (Fucolectin-3): involved in, TAS PMID:10924498
- Q9I928 (Fucolectin-4): involved in, TAS PMID:10924498
- Q9I930 (Fucolectin-2): involved in, TAS PMID:10924498
- Q9I931 (Fucolectin-1): involved in, TAS PMID:10924498
- Q9I926 (Fucolectin-6): involved in, TAS PMID:10924498
- Q9I925 (Fucolectin-7): involved in, TAS PMID:10924498
- Q9I927 (Fucolectin-5): involved in, TAS PMID:10924498

regulation of complement activation, lectin pathway (biological process, GO:0001868)
- Q9I929: involved in, TAS PMID:10924498
- Q9I928: involved in, TAS PMID:10924498
- Q9I930: involved in, TAS PMID:10924498
- Q9I931: involved in, TAS PMID:10924498
- Q9I926: involved in, TAS PMID:10924498
- Q9I925: involved in, TAS PMID:10924498
- Q9I927: involved in, TAS PMID:10924498

regulation of innate immune response (biological process, GO:0045088)
- Q9I929: involved in, TAS PMID:10924498
- Q9I928: involved in, TAS PMID:10924498
- Q9I930: involved in, TAS PMID:10924498
- Q9I931: involved in, TAS PMID:10924498
- Q9I926: involved in, TAS PMID:10924498
- Q9I925: involved in, TAS PMID:10924498
- Q9I927: involved in, TAS PMID:10924498

response to wounding (biological process, GO:0009611)
- Q9PWG6: involved in, ISS

translesion synthesis (biological process, GO:0019985)
- pcna (DNA sliding clamp PCNA): involved in, ISS

ATP binding (molecular function, GO:0005524)
- eDmc1 (Meiotic recombination protein DMC1/LIM15 homolog): enables, ISS

DNA strand exchange activity (molecular function, GO:0000150)
- eDmc1: enables, ISS

G protein-coupled receptor binding (molecular function, GO:0001664)
- ghrl: enables, IPI with UniProtKB:O08725 PMID:12630926

calcium ion binding (molecular function, GO:0005509)
- Q9I929: enables, ISS
- Q9I928: enables, ISS
- Q9I930: enables, ISS
- Q9I931: enables, ISS
- Q9I926: enables, ISS
- Q9I925: enables, ISS
- Q9I927: enables, ISS

carbohydrate binding (molecular function, GO:0030246)
- l-2: enables, IDA PMID:11959866
- l-1: enables, IDA PMID:14698218
- Q9I929: enables, IDA PMID:10924498
- Q9I928: enables, IDA PMID:10924498
- Q9I930: enables, IDA PMID:10924498
- Q9I931: enables, IDA PMID:10924498
- Q9I926: enables, IDA PMID:10924498
- Q9I925: enables, IDA PMID:10924498
- Q9I927: enables, IDA PMID:10924498

double-stranded DNA binding (molecular function, GO:0003690)
- eDmc1: enables, ISS

fucose binding (molecular function, GO:0042806)
- Q9I929: enables, IDA PMID:10924498
- Q9I928: enables, IDA PMID:10924498
- Q9I930: enables, IDA PMID:10924498
- Q9I931: enables, IDA PMID:10924498
- Q9I926: enables, IDA PMID:10924498
- Q9I925: enables, IDA PMID:10924498
- Q9I927: enables, IDA PMID:10924498

growth hormone-releasing hormone activity (molecular function, GO:0016608)
- ghrl: enables, IDA PMID:12630926

guanylate cyclase activity (molecular function, GO:0004383)
- npr2: enables, ISS

natriuretic peptide receptor activity (molecular function, GO:0016941)
- npr2: enables, ISS

protein homodimerization activity (molecular function, GO:0042803)
- Q9PWG6: enables, ISS

single-stranded DNA binding (molecular function, GO:0003697)
- eDmc1: enables, ISS

steroid binding (molecular function, GO:0005496)
- esr2 (Estrogen receptor beta): enables, ISS

PCNA-p21 complex (cellular component, GO:0070557)
- pcna: part of, ISS

apical plasma membrane (cellular component, GO:0016324)
- V-ATPaseA (H(+)-transporting two-sector ATPase): located in, ISS

cytoplasm (cellular component, GO:0005737)
- rpl15 (Large ribosomal subunit protein eL15): located in, ISS

extracellular region (cellular component, GO:0005576)
- ghrl: located in, IC PMID:12630926
- l-2: located in, IDA PMID:11959866
- l-1: located in, IDA PMID:14698218; located in, EXP PMID:11959866
- Q9I929: located in, IDA PMID:10924498
- Q9I928: located in, IDA PMID:10924498
- Q9I930: located in, IDA PMID:10924498
- Q9I931: located in, IDA PMID:10924498
- Q9I926: located in, IDA PMID:10924498
- Q9I925: located in, IDA PMID:10924498
- Q9I927: located in, IDA PMID:10924498

nucleus (cellular component, GO:0005634)
- pcna: located in, ISS

perinuclear region of cytoplasm (cellular component, GO:0048471)
- Q9PWG6: located in, ISS

plasma membrane (cellular component, GO:0005886)
- npr2: located in, ISS
